anterior neural tube closure
Canis lupus familiaris, Gene Ontology annotations

The step in the formation of the neural tube, where the paired anterior neural folds are brought together and fuse at the dorsal midline.

Identifier: GO:0061713
Parent terms: is a tube closure; part of neural tube closure
Aspect: biological process
Evidence codes: IEA electronic annotation

Genes annotated directly (1):
- LOC609612 (folate receptor alpha): involved in, IEA
